Disease: Joubert syndrome 32
Species: Danio rerio
Database: Alliance of Genome Resources disease annotations
Description: A Joubert syndrome that has material basis in homozygous mutation in the SUFU gene on chromosome 10q24.
Identifier: DOID:0080278
Synonyms: JBTS32
Parent terms: is a Joubert syndrome
Evidence codes: IEA electronic annotation

Associated genes (1):
- sufu (suppressor of fused homolog (Drosophila)): implicated via orthology, IEA based on SUFU (Hsa)
